# deeah syndrome

Organism: Homo sapiens
Source: GenCC gene-disease validity submissions

Genes (1):
- MADD (MAP kinase activating death domain): strong (autosomal recessive, PanelApp Australia) PMID:28940097 PMID:29302074; supportive (autosomal recessive, Orphanet) PMID:32761064

Identifier: MONDO:0033561
